Disease: CINCA syndrome
Species: Xenopus tropicalis
Database: Alliance of Genome Resources disease annotations
Description: An autoimmune disease characterized by neonatal onset of cutaneous symptoms, chronic meningitis, and joint manifestations with recurrent fever and inflammation that has material basis in heterozygous mutation in the NLRP3 gene on chromosome 1q.
Identifier: DOID:0090029
Synonyms: CAPS3; chronic infantile neurological cutaneous and articular syndrome; chronic infantile neurological cutaneous articular syndrome; chronic infantile neurologic cutaneous and articular syndrome; chronic neurologic cutaneous and articular syndrome; CINCA
Parent terms: is a autosomal dominant disease; is a autoimmune disease; is a Cryopyrin-Associated Periodic Syndromes
Evidence codes: IEA electronic annotation

Associated genes (6):
- nlrp3l (NACHT, LRR and PYD domains-containing protein 3 like): implicated via orthology, IEA based on NLRP3 (Hsa)
- LOC100493406 (NACHT, LRR and PYD domains-containing protein 12): implicated via orthology, IEA based on Nlrp3 (Mmu)
- LOC100486737 (NACHT, LRR and PYD domains-containing protein 4): implicated via orthology, IEA based on Nlrp3 (Mmu)
- LOC100491706 (NACHT, LRR and PYD domains-containing protein 14): implicated via orthology, IEA based on NLRP3 (Hsa), Nlrp3 (Mmu)
- LOC108644478 (NACHT, LRR and PYD domains-containing protein 14): implicated via orthology, IEA based on NLRP3 (Hsa), Nlrp3 (Mmu)
- nlrp12 (NACHT, LRR and PYD domains-containing protein 12): implicated via orthology, IEA based on NLRP3 (Hsa), Nlrp3 (Mmu)
